cmv
Homo sapiens, Harmonizome dataset GeneRIF Biological Term Annotations

Set type: biological term
Association: gene-biological term associations from literature-supported statements describing functions of genes
Measurement: association by literature curation

Genes (42):
- ALOX5 (arachidonate 5-lipoxygenase)
- B3GAT1 (beta-1,3-glucuronyltransferase 1)
- BTN3A2 (butyrophilin subfamily 3 member A2)
- CALCOCO2 (calcium binding and coiled-coil domain 2)
- CCL2 (C-C motif chemokine ligand 2)
- CCR2 (C-C motif chemokine receptor 2)
- CCR5 (C-C motif chemokine receptor 5)
- CD28 (CD28 molecule)
- CTLA4 (cytotoxic T-lymphocyte associated protein 4)
- CTNNA3 (catenin alpha 3)
- CXCL12 (C-X-C motif chemokine ligand 12)
- CXCR1 (C-X-C motif chemokine receptor 1)
- CXCR2 (C-X-C motif chemokine receptor 2)
- CYP3A5 (cytochrome P450 family 3 subfamily A member 5)
- CYP4F2 (cytochrome P450 family 4 subfamily F member 2)
- FAS (Fas cell surface death receptor)
- GJB2 (gap junction protein beta 2)
- HDAC3 (histone deacetylase 3)
- ICAM1 (intercellular adhesion molecule 1)
- ICOS (inducible T cell costimulator)
- IFNB1 (interferon beta 1)
- IL10 (interleukin 10)
- IL10RA (interleukin 10 receptor subunit alpha)
- IL1B (interleukin 1 beta)
- IL21 (interleukin 21)
- KIR2DS2 (killer cell immunoglobulin like receptor, two Ig domains and short cytoplasmic tail 2)
- KIR2DS4 (killer cell immunoglobulin like receptor, two Ig domains and short cytoplasmic tail 4 (gene/pseudogene))
- LTB4R (leukotriene B4 receptor)
- MBL2 (mannose binding lectin 2)
- PDCD1 (programmed cell death 1)
- PRF1 (perforin 1)
- PTPRC (protein tyrosine phosphatase receptor type C)
- RAB27A (RAB27A, member RAS oncogene family)
- RELB (RELB proto-oncogene, NF-kB subunit)
- SH2D1A (SH2 domain containing 1A)
- SLPI (secretory leukocyte peptidase inhibitor)
- SNRNP70 (small nuclear ribonucleoprotein U1 subunit 70)
- TLR2 (toll like receptor 2)
- TLR4 (toll like receptor 4)
- TNFRSF11B (TNF receptor superfamily member 11b)
- TNFRSF1A (TNF receptor superfamily member 1A)
- TNFRSF1B (TNF receptor superfamily member 1B)
